indole-3-acetaldehyde reductase (NADPH) activity
Candida dubliniensis CD36, Gene Ontology annotations

Catalysis of the reaction: indole-3-ethanol + NADP+ = (indol-3-yl)acetaldehyde + H+ + NADPH.

Identifier: GO:0047019
Parent terms: is a oxidoreductase activity, acting on the CH-OH group of donors, NAD or NADP as acceptor
Aspect: molecular function
Evidence codes: IEA electronic annotation

Genes annotated directly (1):
- CPR-C2 (aldo-keto reductase superfamily protein): enables, IEA
